# MSX1 (msh homeobox 1)

Organism: Homo sapiens
Source: ChEA3, GTEx co-expression library
Content: the 300 genes whose expression follows the factor's most closely across GTEx samples

Co-expressed genes (300):
PRRX1, EBF1, LINC02202, PDGFRB, SLC25A32, MMRN2, ADGRL4, DIPK2B, ARHGEF15, GPR4, FAM110D, EPS8, ANXA5, EBF3, WNT11, CALHM2, SLC66A1LP, ADCY3, RCN1, GGT5, SPRED2, NRP1, C1QTNF5, ELK3, SRPX,
SOX17, GNG11, SERPINH1, PLXND1, HTR1F, MEOX1, SLC35G2, TSPAN4, ADRA2A, LHFPL6, SHC1, LRRC32, CD248, DLC1, TIE1, SWAP70, FAM241A, RAMP2, CD276, ECSCR, ADCY4, PXDN, CFD, SSB, LRRN4CL,
HIC1, TMEM255B, ITGB1BP1, CLIC2, APOLD1, PROCR, GFPT2, KIF7, CSF1, SOX18, SAR1A, PALM2AKAP2, VEGFC, PLAC9, INHBB, GSN, PPARG, PKN3, ADGRA2, GJA4, ADAMTS5, ANGPTL2, FKBP9, LINC02237, CHST14,
VEGFB, KCNE4, ACKR3, MEDAG, SLFN11, FGD5, GARRE1, FGF10, SPAAR, ESAM, MYCT1, S1PR1, LRRC8C, EGFL7, PPIL4, ARL13B, FADS3, PEAR1, LGALS1, SOCS2, PRXL2C, CYYR1, MXRA8, REM1, MDFIC,
ADAMTS12, TIMP4, LINC01140, SRPX2, NMB, PTPRG, MFAP2, P3H3, HOXB-AS1, AVPR2, TCF4, FSTL1, LYRM4, FKBP10, SEC11A, CD300LG, ERG, CLMAT3, DSE, EHD2, IL6ST, TMEM132C, CXCL12, HSPA12B, PLPP3,
ISLR, SPRY4, ACVR1, PTPRM, AIFM2, EVC2, FBLN7, SHOX2, APOL3, BMP6, SNAI1, CDC27, FAM87B, BCL6B, CD34, SPRY1, NUMBL, PHLDB1, NAV1, TGFBR2, CPXM1, VKORC1L1, FZD4, ARHGAP31, SEPTIN11,
ABL2, LINC00840, SYNE3, SEMA3G, LRP1, DCUN1D3, NOTCH4, CLEC14A, TCF7L1, AXL, SNX9, TWIST2, SHOX, PML, RAI2, ITSN1, CHSY1, RAMP2-AS1, IL3RA, PLSCR4, TWIST1, PNPLA2, CAVIN1, RASA3, SASH1,
NUDCD1, CIDEC, EMCN, TNS2, POGLUT3, COLEC12, SELENON, LINC01914, DLL4, OSMR, CCDC80, CDH5, PLOD3, CYGB, SLIT3, UVRAG, FGF7, CYTH3, CLEC3B, DBN1, ID3, SERPINF1, TIMP3, TRARG1, HID1-AS1,
EBF2, SPART-AS1, TMEM63B, SPART, PLIN1, TMEM263, AFAP1L1, PCAT19, RFTN1, ADAMTS2, FAM162B, XK, CDC42EP4, WDFY1, THSD1, RIPOR3, PCOLCE, CYBRD1, KDR, EIF2AK4, RBMS3, TACR1, LIPE-AS1, LAMC1-AS1, CD36,
STEAP4, ROBO4, NMT2, PCDHB3, SNTB2, KANK3, ARHGAP29, RASIP1, EVA1B, ACKR1, DOP1B, GALNT15, ZNF366, FABP4, UGGT2, FGF10-AS1, CRTAP, TM4SF18, RAPGEF3, GORAB, GSC, CPNE8, FBLN2, LDB2, ANO2,
PCDH18, ASPH, EMX2OS, SVEP1, ADAMTS15, IL1R1, NDN, FAM89A, NPR1, PLEKHG1, POGLUT2, GAS1, COL6A2, SH3BP5L, LINC00028, CDK4, ANXA6, CD93, ADAMTS9, APOL4, LHX6, TRAF3IP2-AS1, RPGR, CYB5R3, C1QTNF1,
RASD1, LAMC1, USHBP1, MMP19, GPC3, EDNRA, CACHD1, MAML2, ANGPT4, PDCD1LG2, CAV1, JDP2, FBXL7, NT5E, PCDHB7, KIRREL1, PABPC4L, CREB3L2, ADIPOQ, TEX41, SYDE1, BTBD19, EXT2, TAMALIN, CAV2
